# hematopoietic stem cell migration

Organism: Gallus gallus
Source: Gene Ontology annotations
Aspect: biological process
Evidence codes: IEA electronic annotation

The orderly movement of a hematopoietic stem cell from one site to another. A hematopoietic stem cell is a cell from which all cells of the lymphoid and myeloid lineages develop, including blood cells and cells of the immune system.

Genes annotated directly (1):
- BCL11B (BCL11 transcription factor B): involved in, IEA

Further genes annotated to more specific terms (3):
- GAS6 (growth arrest specific 6)
- JAM2 (junctional adhesion molecule 2)
- JAM3 (junctional adhesion molecule 3)

Identifier: GO:0035701
Synonyms: hemopoietic stem cell migration
Parent terms: is a cell migration
Child terms with annotated genes: hematopoietic stem cell migration to bone marrow (3)
